Organism: Homo sapiens
Source: DisGeNET, all sources
Class: Disease or Syndrome

Score 0.1 to 0.3 (2):
EGR1 SELL

Score below 0.1, mostly text-mined (96):
- ACTB (actin beta)
- VEGFA (vascular endothelial growth factor A)
- AFM (afamin)
- FCGR2B (Fc gamma receptor IIb)
- PSS (Potocki-Shaffer syndrome)
- ADRB2 (adrenoceptor beta 2)
- ALPP (alkaline phosphatase, placental)
- APEX1 (apurinic/apyrimidinic endodeoxyribonuclease 1)
- AQP1 (aquaporin 1 (Colton blood group))
- AQP5 (aquaporin 5)
- ATHS (atherosclerosis susceptibility (lipoprotein associated))
- BMP2 (bone morphogenetic protein 2)
- TSPO (translocator protein)
- RUNX2 (RUNX family transcription factor 2)
- CHRM3 (cholinergic receptor muscarinic 3)
- CRP (C-reactive protein)
- ACE (angiotensin I converting enzyme)
- DMD (dystrophin)
- DNAH9 (dynein axonemal heavy chain 9)
- DNASE1 (deoxyribonuclease 1)
- DSC3 (desmocollin 3)
- FEN1 (flap structure-specific endonuclease 1)
- FGF1 (fibroblast growth factor 1)
- FN1 (fibronectin 1)
- FTH1 (ferritin heavy chain 1)
- GYPA (glycophorin A (MNS blood group))
- HIF1A (hypoxia inducible factor 1 subunit alpha)
- HMBS (hydroxymethylbilane synthase)
- HMGB1 (high mobility group box 1)
- ICAM1 (intercellular adhesion molecule 1)
- IFNG (interferon gamma)
- KDR (kinase insert domain receptor)
- LTB (lymphotoxin beta)
- MMP3 (matrix metallopeptidase 3)
- REG3A (regenerating family member 3 alpha)
- SERPINF2 (serpin family F member 2)
- SEPTIN4 (septin 4)
- POLG (DNA polymerase gamma, catalytic subunit)
- PTH (parathyroid hormone)
- RARB (retinoic acid receptor beta)
- ROM1 (retinal outer segment membrane protein 1)
- SLPI (secretory leukocyte peptidase inhibitor)
- SOX9 (SRY-box transcription factor 9)
- SPINK1 (serine peptidase inhibitor Kazal type 1)
- TBCE (tubulin folding cofactor E)
- TFAM (transcription factor A, mitochondrial)
- TG (thyroglobulin)
- TRPC3 (transient receptor potential cation channel subfamily C member 3)
- VDR (vitamin D receptor)
- BEST1 (bestrophin 1)
- XPA (XPA, DNA damage recognition and repair factor)
- ZNF143 (zinc finger protein 143)
- ZBTB17 (zinc finger and BTB domain containing 17)
- FZD4 (frizzled class receptor 4)
- CHRD (chordin)
- PIAS2 (protein inhibitor of activated STAT 2)
- BCAR1 (BCAR1 scaffold protein, Cas family member)
- NR1H4 (nuclear receptor subfamily 1 group H member 4)
- NDC80 (NDC80 kinetochore complex component)
- CCL27 (C-C motif chemokine ligand 27)
- IMMT (inner membrane mitochondrial protein)
- SLC27A4 (solute carrier family 27 member 4)
- OGFR (opioid growth factor receptor)
- JMJD6 (jumonji domain containing 6, arginine demethylase and lysine hydroxylase)
- LPAR3 (lysophosphatidic acid receptor 3)
- ATRNL1 (attractin like 1)
- DKKL1 (dickkopf like acrosomal protein 1)
- SIT1 (signaling threshold regulating transmembrane adaptor 1)
- PDLIM3 (PDZ and LIM domain 3)
- VPS36 (vacuolar protein sorting 36 homolog)
- BFAR (bifunctional apoptosis regulator)
- ISYNA1 (inositol-3-phosphate synthase 1)
- RIPPLY3 (ripply transcriptional repressor 3)
- NAT10 (N-acetyltransferase 10)
- TWNK (twinkle mtDNA helicase)
- PSMG2 (proteasome assembly chaperone 2)
- SLC12A5 (solute carrier family 12 member 5)
- HAMP (hepcidin antimicrobial peptide)
- LGR6 (leucine rich repeat containing G protein-coupled receptor 6)
- ASRGL1 (asparaginase and isoaspartyl peptidase 1)
- MINDY4 (MINDY lysine 48 deubiquitinase 4)
- PSMG3 (proteasome assembly chaperone 3)
- MRGPRX3 (MAS related GPR family member X3)
- MRGPRX4 (MAS related GPR family member X4)
- GPR151 (G protein-coupled receptor 151)
- PTRH1 (peptidyl-tRNA hydrolase 1 homolog)
- OXER1 (oxoeicosanoid receptor 1)
- ENKUR (enkurin, TRPC channel interacting protein)
- GPRC6A (G protein-coupled receptor class C group 6 member A)
- CACNA1G-AS1 (CACNA1G antisense RNA 1)
- MRGPRX1 (MAS related GPR family member X1)
- SLC35B2 (solute carrier family 35 member B2)
- SMIM10L2A (small integral membrane protein 10 like 2A)
- VN1R17P (vomeronasal 1 receptor 17 pseudogene)
- GPR166P (G protein-coupled receptor 166, pseudogene)
- SMIM10L2B (small integral membrane protein 10 like 2B)

Disease: Decompression Sickness
UMLS: C0011119
